TTC38 (Homo sapiens): relations recorded in curated interaction databases

TTC38 interacts with CAP1 (BioGRID) [PMID 26344197]; CDA (BioGRID) [PMID 26344197]; EML2 (BioGRID) [PMID 26344197]; FBXO7 (IntAct/BioGRID) [PMID 28514442, 33961781]; FDPS (BioGRID) [PMID 26344197]; GMDS (BioGRID) [PMID 35831314]; HNF4A (BIND) [PMID 14988562]; IQCN (IntAct/BioGRID) [PMID 28514442, 33961781]; LYPLA1 (BioGRID) [PMID 26344197]; P2RY10 (BioGRID) [PMID 33961781]; PAPOLB (BioGRID) [PMID 26344197]; PFAS (BioGRID) [PMID 26344197]; PFDN1 (IntAct/BioGRID) [PMID 21900206]; PRKN (BioGRID) [PMID 35256949, 35509820]; SEMA3C (BioGRID) [PMID 33961781]; SH3KBP1 (BioGRID) [PMID 26344197]; SNAPC4 (BioGRID) [PMID 33961781]; TK1 (IntAct/BioGRID) [PMID 21900206]; TOP3B (BioGRID) [PMID 35748872]; TP53 (BioGRID) [PMID 32807901]; ZRANB1 (BioGRID) [PMID 35944360].